Disease: Funnel Chest
Species: Homo sapiens
Database: Rat Genome Database disease ontology annotations
Description: A developmental anomaly in which the lower sternum is posteriorly dislocated and concavely deformed, resulting in a funnel-shaped thorax.
Identifier: DOID:9001510
Synonyms: funnel chests; pectus excavatum
Parent terms: is a bone development disease; is a Musculoskeletal Abnormalities
Child terms with annotated genes: Osteofibrous Dysplasia (1)
Evidence codes: IAGP association of genotype and phenotype

Genes annotated directly (108):
- COL11A1 (collagen type XI alpha 1 chain): IAGP from ClinVar PMID:25741868
- HPRT1 (hypoxanthine phosphoribosyltransferase 1): IAGP from ClinVar PMID:25741868
- MED13L (mediator complex subunit 13L): IAGP from ClinVar; IAGP from ClinVar PMID:25741868
- FOXG1 (forkhead box G1): IAGP from ClinVar PMID:19578037
- SYT2 (synaptotagmin 2): IAGP from ClinVar PMID:25192047
- MED25 (mediator complex subunit 25): IAGP from ClinVar PMID:25741868
- TRPV4 (transient receptor potential cation channel subfamily V member 4): IAGP from ClinVar PMID:25741868; IAGP from ClinVar PMID:26467025
- COL12A1 (collagen type XII alpha 1 chain): IAGP from ClinVar PMID:16199547
- SMC1A (structural maintenance of chromosomes 1A): IAGP from ClinVar PMID:25741868
- PIGN (phosphatidylinositol glycan anchor biosynthesis class N): IAGP from ClinVar PMID:24253414
- PLOD3 (procollagen-lysine,2-oxoglutarate 5-dioxygenase 3): IAGP from ClinVar PMID:28492532
- SETD5 (SET domain containing 5): IAGP from ClinVar PMID:25741868
- SLC25A4 (solute carrier family 25 member 4): IAGP from ClinVar PMID:25741868
- CBS (cystathionine beta-synthase): IAGP from ClinVar PMID:11553052; IAGP from ClinVar PMID:25741868
- SH3TC2 (SH3 domain and tetratricopeptide repeats 2): IAGP from ClinVar PMID:25741868
- PGAP3 (post-GPI attachment to proteins phospholipase 3): IAGP from ClinVar PMID:24439110
- CACNA1A (calcium voltage-gated channel subunit alpha1 A): IAGP from ClinVar PMID:25741868
- ADNP (activity dependent neuroprotector homeobox): IAGP from ClinVar PMID:24531329
- EHMT1 (euchromatic histone lysine methyltransferase 1): IAGP from ClinVar PMID:25741868
- KCNV2 (potassium voltage-gated channel modifier subfamily V member 2): IAGP from ClinVar PMID:17896311
- PIGT (phosphatidylinositol glycan anchor biosynthesis class T): IAGP from ClinVar PMID:24906948
- TTN (titin): IAGP from ClinVar PMID:23396983; IAGP from ClinVar PMID:25741868; IAGP from ClinVar PMID:37091313
- LINS1 (lines homolog 1): IAGP from ClinVar PMID:28492532
- COL1A2 (collagen type I alpha 2 chain): IAGP from ClinVar PMID:11288717; IAGP from ClinVar PMID:17576681
- COMMD8 (COMM domain containing 8): IAGP from ClinVar PMID:25741868
- NAGLU (N-acetyl-alpha-glucosaminidase): IAGP from ClinVar PMID:10094189
- CHD7 (chromodomain helicase DNA binding protein 7): IAGP from ClinVar PMID:16155193
- DEAF1 (DEAF1 transcription factor): IAGP from ClinVar PMID:25741868
- AHCY (adenosylhomocysteinase): IAGP from ClinVar PMID:25741868
- LTBP2 (latent transforming growth factor beta binding protein 2): IAGP from ClinVar PMID:28492532
- ALKBH8 (alkB homolog 8, tRNA methyltransferase): IAGP from ClinVar PMID:25741868
- KMT2C (lysine methyltransferase 2C): IAGP from ClinVar; IAGP from ClinVar PMID:25741868
- WWC3 (WWC family member 3): IAGP from ClinVar PMID:25741868
- SCN4A (sodium voltage-gated channel alpha subunit 4): IAGP from ClinVar PMID:1310898
- TGFBR2 (transforming growth factor beta receptor 2): IAGP from ClinVar PMID:18781618; IAGP from ClinVar PMID:25741868
- DHTKD1 (dehydrogenase E1 and transketolase domain containing 1): IAGP from ClinVar PMID:28492532
- PTPN11 (protein tyrosine phosphatase non-receptor type 11): IAGP from ClinVar PMID:24033266; IAGP from ClinVar PMID:25741868
- CBL (Cbl proto-oncogene): IAGP from ClinVar PMID:19387008
- FN1 (fibronectin 1): IAGP from ClinVar PMID:25741868
- MORC2 (MORC family CW-type zinc finger 2): IAGP from ClinVar PMID:25741868
- MAGEL2 (MAGE family member L2): IAGP from ClinVar PMID:25473036
- MPZ (myelin protein zero): IAGP from ClinVar PMID:37091313
- SMAD3 (SMAD family member 3): IAGP from ClinVar PMID:25741868
- NR2F1 (nuclear receptor subfamily 2 group F member 1): IAGP from ClinVar PMID:28492532
- OCRL (OCRL inositol polyphosphate-5-phosphatase): IAGP from ClinVar PMID:25741868
- RAF1 (Raf-1 proto-oncogene, serine/threonine kinase): IAGP from ClinVar PMID:17603483
- YARS1 (tyrosyl-tRNA synthetase 1): IAGP from ClinVar PMID:25741868
- SKI (SKI proto-oncogene): IAGP from ClinVar PMID:23023332
- ASXL3 (ASXL transcriptional regulator 3): IAGP from ClinVar; IAGP from ClinVar PMID:25741868
- ARF3 (ARF GTPase 3): IAGP from ClinVar PMID:25741868
- COL2A1 (collagen type II alpha 1 chain): IAGP from ClinVar PMID:20179744; IAGP from ClinVar PMID:25741868
- ACTB (actin beta): IAGP from ClinVar; IAGP from ClinVar PMID:25741868
- SBF1 (SET binding factor 1): IAGP from ClinVar PMID:17576681; IAGP from ClinVar PMID:23749797; IAGP from ClinVar PMID:25741868; 3 more
- CLCN1 (chloride voltage-gated channel 1): IAGP from ClinVar PMID:17932099; IAGP from ClinVar PMID:37091313
- CHRNB2 (cholinergic receptor nicotinic beta 2 subunit): IAGP from ClinVar PMID:26467025
- CDH23 (cadherin related 23): IAGP from ClinVar PMID:28492532
- FGD1 (FYVE, RhoGEF and PH domain containing 1): IAGP from ClinVar PMID:19261807
- DNAJC21 (DnaJ heat shock protein family (Hsp40) member C21): IAGP from ClinVar PMID:25741868
- MED12 (mediator complex subunit 12): IAGP from ClinVar PMID:25741868
- WBP11 (WW domain binding protein 11): IAGP from ClinVar PMID:25741868
- SOS1 (SOS Ras/Rac guanine nucleotide exchange factor 1): IAGP from ClinVar PMID:17143282; IAGP from ClinVar PMID:17143285; IAGP from ClinVar PMID:25741868; 1 more
- COL6A3 (collagen type VI alpha 3 chain): IAGP from ClinVar PMID:28492532
- EBF3 (EBF transcription factor 3): IAGP from ClinVar PMID:25741868
- KDM6A (lysine demethylase 6A): IAGP from ClinVar PMID:23076834
- FBN2 (fibrillin 2): IAGP from ClinVar PMID:17576681; IAGP from ClinVar PMID:25741868
- MYCN (MYCN proto-oncogene, bHLH transcription factor): IAGP from ClinVar PMID:25741868
- CHAMP1 (chromosome alignment maintaining phosphoprotein 1): IAGP from ClinVar PMID:25741868
- DHDDS (dehydrodolichyl diphosphate synthase subunit): IAGP from ClinVar PMID:25741868
- ATXN7 (ataxin 7): IAGP from ClinVar PMID:37091313
- MAN1B1 (mannosidase alpha class 1B member 1): IAGP from ClinVar PMID:24566669
- GALNS (galactosamine (N-acetyl)-6-sulfatase): IAGP from ClinVar PMID:15235041
- EZH1 (enhancer of zeste 1 polycomb repressive complex 2 subunit): IAGP from ClinVar PMID:25741868
- TBCK (TBC1 domain containing kinase): IAGP from ClinVar PMID:25741868
- EP300 (EP300 lysine acetyltransferase): IAGP from ClinVar PMID:25741868
- LOXHD1 (lipoxygenase homology PLAT domains 1): IAGP from ClinVar PMID:24033266
- TTR (transthyretin): IAGP from ClinVar PMID:25741868
- TNXB (tenascin XB): IAGP from ClinVar PMID:25741868
- ATP13A2 (ATPase cation transporting 13A2): IAGP from ClinVar PMID:25741868
- NEXMIF (neurite extension and migration factor): IAGP from ClinVar PMID:25741868
- KCNT1 (potassium sodium-activated channel subfamily T member 1): IAGP from ClinVar PMID:25741868
- FRAS1 (Fraser extracellular matrix complex subunit 1): IAGP from ClinVar PMID:24700879
- CLTC (clathrin heavy chain): IAGP from ClinVar PMID:19344873
- GNB1 (G protein subunit beta 1): IAGP from ClinVar PMID:25741868
- PYGM (glycogen phosphorylase, muscle associated): IAGP from ClinVar PMID:28492532
- CREBBP (CREB binding lysine acetyltransferase): IAGP from ClinVar PMID:25741868
- KAT6B (lysine acetyltransferase 6B): IAGP from ClinVar PMID:25741868; IAGP from ClinVar PMID:28492532
- PLCG1 (phospholipase C gamma 1): IAGP from ClinVar PMID:25741868
- LAMP3 (lysosome associated membrane protein 3): IAGP from ClinVar PMID:25741868
- L1CAM (L1 cell adhesion molecule): IAGP from ClinVar PMID:25741868
- GGCX (gamma-glutamyl carboxylase): IAGP from ClinVar PMID:18800149
- RPS6KA3 (ribosomal protein S6 kinase A3): IAGP from ClinVar PMID:10094187
- EMC1 (ER membrane protein complex subunit 1): IAGP from ClinVar PMID:25741868
- PRX (periaxin): IAGP from ClinVar PMID:25741868; IAGP from ClinVar PMID:37091313
- SCN2A (sodium voltage-gated channel alpha subunit 2): IAGP from ClinVar; IAGP from ClinVar PMID:23935176
- MKS1 (MKS transition zone complex subunit 1): IAGP from ClinVar PMID:16415886
- NFIB (nuclear factor I B): IAGP from ClinVar PMID:25741868
- CSNK2A1 (casein kinase 2 alpha 1): IAGP from ClinVar PMID:11574463
- WDR44 (WD repeat domain 44): IAGP from ClinVar PMID:25741868
- PRKCZ (protein kinase C zeta): IAGP from ClinVar PMID:25741868
- PUF60 (poly(U) binding splicing factor 60): IAGP from ClinVar; IAGP from ClinVar PMID:25741868
- FBN1 (fibrillin 1): IAGP from ClinVar PMID:11826022; IAGP from ClinVar PMID:16199547; IAGP from ClinVar PMID:17576681; 2 more
- PIK3CA (phosphatidylinositol-4,5-bisphosphate 3-kinase catalytic subunit alpha): IAGP from ClinVar PMID:27631024
- TGFBR1 (transforming growth factor beta receptor 1): IAGP from ClinVar PMID:25741868
- SYT1 (synaptotagmin 1): IAGP from ClinVar PMID:15456828; IAGP from ClinVar PMID:25741868
- ZFX (zinc finger protein X-linked): IAGP from ClinVar PMID:25741868
- MT-TL1 (mitochondrially encoded tRNA leucine 1 (UUA/G)): IAGP from ClinVar PMID:10799437; IAGP from ClinVar PMID:12729737
- FOXP1 (forkhead box P1): IAGP from ClinVar PMID:25741868
- ARID1B (AT-rich interaction domain 1B): IAGP from ClinVar; IAGP from ClinVar PMID:10361086

Genes annotated directly: IAGP from ClinVar (22):
DYNC1H1, ATP6V0A4, ASH1L, NSUN2, KMT2E, PHF8, TOPORS, LZTR1, ANKRD11, RAC1, NSD1, CDK13, SCN8A, WDR81, HCFC1, SCAF1, KMT2D, HNRNPU, SON, DYRK1A, PRR12, ASPM

Further genes annotated to more specific terms (1):
MET
